Organism: Homo sapiens
Source: Human Phenotype Ontology gene annotations

Genes with this phenotype in their diseases (3):
- ITPR3 (inositol 1,4,5-trisphosphate receptor type 3): immunodeficiency 133 (OMIM:621254, 1/1)
- ST14 (ST14 transmembrane serine protease matriptase): autosomal recessive congenital ichthyosis 11 (OMIM:602400, 1/3)
- IKBKG (inhibitor of nuclear factor kappa B kinase regulatory subunit gamma): ectodermal dysplasia and immunodeficiency 1 (OMIM:300291, 1/1)

Phenotype: Conical primary incisor
An abnormal conical morphology of the primary incisor.
Identifier: HP:0011082
Synonyms: Cone shaped front baby tooth; Conical deciduous incisor; Conoid primary incisor; Primary front shark tooth
Parent terms: is a Conical incisor
